# amyotrophic lateral sclerosis type 28

Organism: Rattus norvegicus
Source: Alliance of Genome Resources disease annotations
Evidence codes: IEA electronic annotation

An amyotrophic lateral sclerosis that is characterized by adult onset of slowly progressive limb muscle weakness and atrophy resulting in gait difficulties, loss of ambulation, and distal upper limb weakness and that has material basis in a heterozygous trinucleotide repeat expansion (CGG) in the 5-prime untranslated region of the LRP12 gene on chromosome 8q22.

Associated genes (1):
- Lrp12 (LDL receptor related protein 12): implicated via orthology, IEA based on LRP12 (Hsa)

Identifier: DOID:0081382
Synonyms: ALS28; amyotrophic lateral sclerosis 28
Parent terms: is a autosomal dominant disease; is a amyotrophic lateral sclerosis
